Dural Arteriovenous Fistula
Homo sapiens, DisGeNET, all sources

UMLS: C0752156
Class: Anatomical Abnormality

Score below 0.1, mostly text-mined (17):
- PCYT1A (phosphate cytidylyltransferase 1A, choline)
- VEGFA (vascular endothelial growth factor A)
- CERNA3 (competing endogenous lncRNA 3 for miR-645)
- ACVRL1 (activin A receptor like type 1)
- CD38 (CD38 molecule)
- ENG (endoglin)
- F5 (coagulation factor V)
- GABPA (GA binding protein transcription factor subunit alpha)
- MMP2 (matrix metallopeptidase 2)
- NFE2L2 (NFE2 like bZIP transcription factor 2)
- SERPINE1 (serpin family E member 1)
- SERPINB2 (serpin family B member 2)
- PTEN (phosphatase and tensin homolog)
- TGFBR2 (transforming growth factor beta receptor 2)
- COIL (coilin)
- TSPAN2 (tetraspanin 2)
- NDC1 (NDC1 transmembrane nucleoporin)
